Cardiac Hypertrophy
Homo sapiens, Enrichr library DisGeNET

Set type: genes associated with a disease
Resource: https://www.disgenet.org

Genes (77):
- ADRA1B (adrenoceptor alpha 1B)
- ADRA2A (adrenoceptor alpha 2A)
- ADRA2C (adrenoceptor alpha 2C)
- AGT (angiotensinogen)
- AGTR1 (angiotensin II receptor type 1)
- AHR (aryl hydrocarbon receptor)
- AKAP5 (A-kinase anchoring protein 5)
- AKT1 (AKT serine/threonine kinase 1)
- AOC1 (amine oxidase copper containing 1)
- ATP2A2 (ATPase sarcoplasmic/endoplasmic reticulum Ca2+ transporting 2)
- CABIN1 (calcineurin binding protein 1)
- CAV1 (caveolin 1)
- CAV3 (caveolin 3)
- CCND2 (cyclin D2)
- CPT1B (carnitine palmitoyltransferase 1B)
- CTF1 (cardiotrophin 1)
- CYP1A1 (cytochrome P450 family 1 subfamily A member 1)
- CYP1B1 (cytochrome P450 family 1 subfamily B member 1)
- CYP2E1 (cytochrome P450 family 2 subfamily E member 1)
- DMD (dystrophin)
- EDN1 (endothelin 1)
- ESRRG (estrogen related receptor gamma)
- FGF1 (fibroblast growth factor 1)
- FGF2 (fibroblast growth factor 2)
- FHL2 (four and a half LIM domains 2)
- GAS6 (growth arrest specific 6)
- GATA4 (GATA binding protein 4)
- GLRX3 (glutaredoxin 3)
- GRK2 (G protein-coupled receptor kinase 2)
- GSK3B (glycogen synthase kinase 3 beta)
- HDAC2 (histone deacetylase 2)
- HIF1A (hypoxia inducible factor 1 subunit alpha)
- HMOX1 (heme oxygenase 1)
- HRC (histidine rich calcium binding protein)
- HTR2B (5-hydroxytryptamine receptor 2B)
- IDH2 (isocitrate dehydrogenase (NADP(+)) 2)
- IGF1 (insulin like growth factor 1)
- IL18 (interleukin 18)
- IL1B (interleukin 1 beta)
- ITPR2 (inositol 1,4,5-trisphosphate receptor type 2)
- LIF (LIF interleukin 6 family cytokine)
- MFN2 (mitofusin 2)
- MIR21 (microRNA 21)
- MT2A (metallothionein 2A)
- MYBPC3 (myosin binding protein C3)
- MYOCD (myocardin)
- NKX2-5 (NK2 homeobox 5)
- NOS3 (nitric oxide synthase 3)
- NPPA (natriuretic peptide A)
- NPPB (natriuretic peptide B)
- NPR1 (natriuretic peptide receptor 1)
- PIK3CG (phosphatidylinositol-4,5-bisphosphate 3-kinase catalytic subunit gamma)
- PLD1 (phospholipase D1)
- PLD2 (phospholipase D2)
- POMC (proopiomelanocortin)
- PPARA (peroxisome proliferator activated receptor alpha)
- PPARD (peroxisome proliferator activated receptor delta)
- PRKAA2 (protein kinase AMP-activated catalytic subunit alpha 2)
- PRKCA (protein kinase C alpha)
- PRKCB (protein kinase C beta)
- PRKCZ (protein kinase C zeta)
- RAF1 (Raf-1 proto-oncogene, serine/threonine kinase)
- RBCK1 (RANBP2-type and C3HC4-type zinc finger containing 1)
- REN (renin)
- RRAD (RRAD, Ras related glycolysis inhibitor and calcium channel regulator)
- SHC1 (SHC adaptor protein 1)
- SIRT4 (sirtuin 4)
- SIRT6 (sirtuin 6)
- SLC2A4 (solute carrier family 2 member 4)
- SOD2 (superoxide dismutase 2)
- SRC (SRC proto-oncogene, non-receptor tyrosine kinase)
- STAT3 (signal transducer and activator of transcription 3)
- TNF (tumor necrosis factor)
- TNNT2 (troponin T2, cardiac type)
- TRIM63 (tripartite motif containing 63)
- TRPC1 (transient receptor potential cation channel subfamily C member 1)
- UCP2 (uncoupling protein 2)
